Gene class: Single cell expression cluster 33: Early spermatids - Spermiogenesis: Cap phase
Species: Homo sapiens
Database: Human Protein Atlas

Genes (213):
MROH5, NPIPB6, REXO1, MAPRE3, TMEM191B, PRAMEF14, LZIC, CCDC159, FBXW10B, TEX52, PLAC8L1, DUX4, FAM204A, ZNF578, PPP1R2C, GSTCD, DUSP13B, PDILT, CCDC90B, MEX3B, WDR64, FBXO10, TMCO2, PRSS37, OR4M2-OT1,
YBX1, AKAP3, REEP3, ZNF585A, ZFP30, TEKT5, CSTL1, MSANTD1, ZNF569, DCDC2C, TUBG1, MKRN2, STK32C, FBXW10, DYNLRB2, C2orf42, ZNF585B, ZNF491, AOC2, METTL25B, RNF114, IZUMO2, GOLGA6L26, C16orf46, VN1R2,
C1orf174, CIMIP6, SOX30, PRSS58, C22orf42, MC5R, DGCR8, KRTAP25-1, GMCL1, TRIM66, RNF151, HSF2BP, PLCZ1, ENSG00000281613, BAP1, OTOG, CHRNB4, GARIN4, NT5DC4, ADSS1, PITRM1, ENSG00000283952, CEP350, CEP57, FEM1B,
ZNF433, NKX1-1, CDC5L, LRTM3, ZNF286A, STK16, TRIM42, TEX55, TAAR2, H3Y1, TBC1D28, ZNF723, H3Y2, MARCHF8, CALR3, MTIF3, TTLL1, AKIRIN1, RNF141, ALKBH3, ZNF607, EVX2, FAM186A, ZBTB39, OR7D2,
SPATA31C2, CXXC5, GSKIP, KIF2B, LINC02203, COQ6, PANO1, MAFG, LRRIQ4, ZBED8L, ENSG00000284732, KRT82, SPATA31H1, LYSMD2, ZNF668, ZNF599, FAM170B, CST8, SLC35G4, GTF3C2, OR1N1, IQCF3, NPIPB8, LRRC8C, RO60,
CFAP20, SPANXN1, FAM90A1, MUS81, CLXN, EVX1, ISCA1, IGSF11, NPIPB7, ZC3H10, ENSG00000267173, ZNF829, ROPN1, OR4E2, GORASP1, NMS, BAG5, ZBTB3, ENSG00000255639, EFCAB11, RSPRY1, SPATA31D1, PRAMEF1, JRKL, OR52E4,
CNBD2, SRRM5, LTN1, DNAJB4, DDA1, DNAJB7, ZNF513, IQCF6, TTC23L, MIEF1, POU2AF3, IFT20, SPATA31C1, TTLL2, INPP1, DESI1, TBC1D3B, GPC2, SOSTDC1, PSME3, CIBAR1, ZSCAN12, DXO, PITX3, ZNF679,
DNTT, OR5D3, OR2T27, ACTL7B, PSMA4, ISLR2, SERP2, FIMP1, ENSG00000273554, TRIM11, SEBOX, TBC1D3C, CWC15, OR4M2, VPS45, ZNF735, C10orf120, PTK7, IFNL4, TEX47, SLC25A41, NPIPB9, GARIN3, OR4K2, CEP152,
NPIPB4, FAM241B, APLF, DND1, GOLGA6L24, ALLC, SSX7, LRRC37B, SHOX2, TP53RK, ZSWIM9, HEMGN, SPMIP3
